Mycobacterium phage Omega: curated Gene Ontology annotations
Source: UniProt-GOA
Evidence codes: IDA direct assay

double-stranded DNA binding (molecular function, GO:0003690)
- 206 (Protein Ku): enables, IDA PMID:16949369
